Relations of Homo sapiens BCAN in curated interaction databases, through Pathway Commons

BCAN interacts with ADAMTS4 (HPRD) [PMID 10986281]; ADAMTS7 (BioGRID) [PMID 33961781]; APLP2 (IntAct) [PMID 32814053]; APP (IntAct) [PMID 32814053]; BMP1 (BioGRID) [PMID 33961781]; CCNYL1 (IntAct/BioGRID) [PMID 26186194, 28514442]; CILP2 (BioGRID) [PMID 33961781]; CNTNAP3B (BioGRID) [PMID 33961781]; CSNK1D (IntAct) [PMID 32814053]; CTRL (BioGRID) [PMID 33961781]; FBLN2 (BioGRID/HPRD) [PMID 11038354]; FBXO11 (BioGRID) [PMID 26186194]; FGFR1 (BioGRID) [PMID 33961781]; GUSB (BioGRID) [PMID 33961781]; HSPA5 (BioGRID) [PMID 33961781]; JAG2 (BioGRID) [PMID 33961781]; LAMA5 (BioGRID) [PMID 33961781]; LAMB2 (BioGRID) [PMID 33961781]; LYN (IntAct) [PMID 32814053]; METRNL (BioGRID) [PMID 33961781]; MMP1 (BioGRID/HPRD) [PMID 10986281]; MMP10 (BioGRID/HPRD) [PMID 10986281]; MMP13 (BioGRID/HPRD) [PMID 10986281]; MMP2 (BioGRID/HPRD) [PMID 10986281]; MMP3 (BioGRID/HPRD) [PMID 10986281].
BCAN interacts with MMP7 (BioGRID/HPRD) [PMID 10986281]; MMP8 (BioGRID/HPRD) [PMID 10986281]; NACC2 (BioGRID) [PMID 33961781]; PCBD1 (IntAct) [PMID 20195357]; PRNP (IntAct/BioGRID) [PMID 29791485]; REPIN1 (BioGRID) [PMID 26186194, 33961781]; SEMA3B (BioGRID) [PMID 33961781]; SET (BioGRID) [PMID 33961781]; SLCO1A2 (BioGRID) [PMID 33961781]; THSD4 (BioGRID) [PMID 33961781]; TNR (HPRD) [PMID 9294172]; ULK3 (IntAct/BioGRID) [PMID 26186194, 28514442]; VCAN (IntAct/BioGRID) [PMID 26186194, 28514442, 33961781]; ZDBF2 (BioGRID) [PMID 33961781].